Organism: Homo sapiens
Source: miEAA, GO Annotations indirect mature

microRNAs (131):
- hsa-miR-10a-5p
- hsa-miR-10b-5p
- hsa-miR-1207-5p
- hsa-miR-122-5p
- hsa-miR-1224-5p
- hsa-miR-1227-3p
- hsa-miR-124-3p
- hsa-miR-124-5p
- hsa-miR-1249-5p
- hsa-miR-1250-3p
- hsa-miR-126-5p
- hsa-miR-128-3p
- hsa-miR-1304-5p
- hsa-miR-139-3p
- hsa-miR-141-5p
- hsa-miR-143-5p
- hsa-miR-148a-3p
- hsa-miR-148a-5p
- hsa-miR-148b-3p
- hsa-miR-149-3p
- hsa-miR-152-3p
- hsa-miR-153-5p
- hsa-miR-1827
- hsa-miR-183-5p
- hsa-miR-187-3p
- hsa-miR-1910-3p
- hsa-miR-204-5p
- hsa-miR-211-5p
- hsa-miR-2110
- hsa-miR-216a-3p
- hsa-miR-218-5p
- hsa-miR-22-5p
- hsa-miR-2467-3p
- hsa-miR-26b-5p
- hsa-miR-27a-3p
- hsa-miR-27b-3p
- hsa-miR-296-3p
- hsa-miR-31-5p
- hsa-miR-3135b
- hsa-miR-3148
- hsa-miR-3155a
- hsa-miR-3155b
- hsa-miR-3175
- hsa-miR-320a-3p
- hsa-miR-335-3p
- hsa-miR-335-5p
- hsa-miR-339-5p
- hsa-miR-3612
- hsa-miR-3620-3p
- hsa-miR-3652
- hsa-miR-3672
- hsa-miR-3681-3p
- hsa-miR-375-3p
- hsa-miR-377-5p
- hsa-miR-3915
- hsa-miR-3928-3p
- hsa-miR-3978
- hsa-miR-423-3p
- hsa-miR-4252
- hsa-miR-4257
- hsa-miR-4430
- hsa-miR-4493
- hsa-miR-4496
- hsa-miR-450a-2-3p
- hsa-miR-4510
- hsa-miR-4524a-3p
- hsa-miR-4525
- hsa-miR-4534
- hsa-miR-4537
- hsa-miR-455-3p
- hsa-miR-4670-3p
- hsa-miR-4689
- hsa-miR-4695-5p
- hsa-miR-4728-5p
- hsa-miR-4755-5p
- hsa-miR-4756-3p
- hsa-miR-4772-5p
- hsa-miR-4779
- hsa-miR-4781-5p
- hsa-miR-4795-3p
- hsa-miR-484
- hsa-miR-5006-3p
- hsa-miR-500b-3p
- hsa-miR-5010-5p
- hsa-miR-502-5p
- hsa-miR-504-3p
- hsa-miR-509-3p
- hsa-miR-548c-3p
- hsa-miR-5582-5p
- hsa-miR-5584-3p
- hsa-miR-5692a
- hsa-miR-5696
- hsa-miR-579-3p
- hsa-miR-605-3p
- hsa-miR-6086
- hsa-miR-6090
- hsa-miR-6124
- hsa-miR-6126
- hsa-miR-6127
- hsa-miR-6129
- hsa-miR-6130
- hsa-miR-6133
- hsa-miR-615-3p
- hsa-miR-623
- hsa-miR-627-3p
- hsa-miR-6499-3p
- hsa-miR-650
- hsa-miR-6511a-5p
- hsa-miR-6516-5p
- hsa-miR-664b-3p
- hsa-miR-665
- hsa-miR-6770-5p
- hsa-miR-6773-3p
- hsa-miR-6785-5p
- hsa-miR-6797-5p
- hsa-miR-6810-5p
- hsa-miR-6825-5p
- hsa-miR-6832-3p
- hsa-miR-6840-3p
- hsa-miR-6854-5p
- hsa-miR-6857-5p
- hsa-miR-6858-5p
- hsa-miR-6864-3p
- hsa-miR-6875-3p
- hsa-miR-6879-3p
- hsa-miR-6883-5p
- hsa-miR-767-5p
- hsa-miR-8060
- hsa-miR-8082
- hsa-miR-9-5p
- hsa-miR-92a-3p

microRNA set: T cell receptor binding (GO:0042608)
